Organism: Canis lupus familiaris
Source: Gene Ontology annotations
Aspect: molecular function
Evidence codes: IBA biological aspect of ancestor; IEA electronic annotation

Genes annotated directly (2):
- ATP5F1D (ATP synthase F1 subunit delta): contributes to, IBA; IEA | enables, IEA
- ATP5F1E (ATP synthase F1 subunit epsilon): contributes to, IEA | enables, IEA

Genes annotated directly: enables, IEA (7):
A0A8I3MA15, A0A8I3S1H3, A0A8I3S4V2, ATP5F1A, ATP5F1B, ATP5F1C, LOC102151856

Genes annotated directly: contributes to, IBA | enables, IEA (12):
- A0A8I3MB71
- A0A8I3N0R2
- A0A8I3NYX1
- A0A8I3PM93
- A0A8I3PUD1
- A0A8I3PXG0
- A0A8I3Q3V2
- ATP5PO (ATP synthase peripheral stalk subunit OSCP)
- ATP6 (ATP synthase F0 subunit 6)
- LOC119867101 (ATP synthase subunit alpha, mitochondrial-like)
- LOC119872230 (ATP synthase F(0) complex subunit B1, mitochondrial)
- LOC608048 (ATP synthase subunit f, mitochondrial-like)

Genes annotated directly: contributes to, IBA (32):
- A0A8I3MKT0
- A0A8I3N318
- A0A8I3N496
- A0A8I3N5P6
- A0A8I3NMI0
- A0A8I3NTN5
- A0A8I3NUP2
- A0A8I3NZZ6
- A0A8I3P208
- A0A8I3P7K9
- A0A8I3PC93
- A0A8I3PFP3
- A0A8I3PYV1
- A0A8I3Q3L5
- A0A8I3Q3T4
- A0A8I3QA49
- A0A8I3RTP7
- A0A8I3RUV0
- A0A8I3RXW2
- A0A8I3RYY3
- A0A8I3RZC5
- A0A8I3RZX0
- ATP5ME (ATP synthase membrane subunit e)
- ATP5MG (ATP synthase membrane subunit g)
- ATP8 (ATP synthase F0 subunit 8)
- E2RHH8
- LOC100683222 (ATP synthase subunit e, mitochondrial-like)
- LOC100855425 (ATP synthase subunit g, mitochondrial-like)
- LOC102151342 (ATP synthase subunit d, mitochondrial-like)
- LOC102154486 (ATP synthase subunit g, mitochondrial-like)
- LOC119866701 (ATP synthase subunit g, mitochondrial-like)
- LOC482600 (ATP synthase subunit d, mitochondrial-like)

GO term: proton-transporting ATP synthase activity, rotational mechanism
Enables the synthesis of ATP from ADP and phosphate by the transfer of protons from one side of a membrane to the other by a rotational mechanism driven by a gradient according to the reaction: ADP + phosphate + 5 H+(out) => ATP + H2O + 4 H+(in).
Identifier: GO:0046933
Synonyms: hydrogen ion transporting ATP synthase activity, rotational mechanism
Parent terms: is a proton channel activity; is a ligase activity
